# DBX2 (developing brain homeobox 2)

Organism: Homo sapiens
Source: ChEA3 tissue library, lymphatic
Content: genes co-expressed with the factor in samples of this tissue

Co-expressed genes (300):
PDE1A HMGB3P10 NMNAT2 GALNT13 FMOD MYOCD CXCL14 AC003682.17 ABCA10 CTSK APOD IL33 PLN THBS4 ACKR4 CDON CPXM2 FHL5 PDE5A RIPPLY2 LHFPL6 SMOC2 PLA2G4A SFRP1 RASSF9
HMGCLL1 CCL8 SPARCL1 RP11-583F24.7 GLT8D2 TUBAL3 ECM2 SELP ARHGAP20 SORBS1 MFAP4 NRN1 AC092718.1 FOXP2 PI16 ATP1A2 ANGPTL1 EBF2 ITIH5 CILP FILIP1L PTGIS AOC3 DCAF12L2 PTCHD3
OSR2 ANKRD29 RPL31P57 KLF4 ENTREP1 PDGFRL HTR3C DPYSL3 TPPP3 SGCE PRRX1 ITGA8 CASQ2 IRAG1 CYBRD1 DDR2 PDGFC NEXN TMEM47 RPE65 TMEM252 OGN ANGPTL2 TMOD1 CRTAP
CXCL2 MEOX2 VEGFD RAMP3 LRRC70 MSRB3 GPC3 PLA1A PALMD SGK1 HNMT MYLK PDLIM3 PRELP SLMAP SYNPO2 LUM EDIL3 CPED1 SCARA3 RAMP2 RP11-481H12.1 CCDC80 ADAM33 CPE
MFAP5 RAB9B CRYAB GGTA1P IGFBP5 HTR2B MSTN ALDH1A2 RP11-136C24.3 KRTAP13-4 THRSP ABCA9 AC013461.1 CDK15 PPP1R12B ABCA8 EGR1 KCNS2 ITGA7 FHL1 CFD RAPGEF4 NDNF RXRG CCDC3
GNAL TRPC4 LMOD1 PDZRN4 KITLG NTS OTC AQP1 DMRT3 PALLD GSTM5 CLIC2 TMEM100 MMP27 FILIP1 RP11-145O15.2 SPEG MAOB SBSPON NXPH3 PGM5 PRKAA2 TNXB PLCXD3 TCEAL7
C1orf54 GLRB DTNA HAS3 PLAAT5 DBNDD2 ACTA2 MYLKP1 AGTR1 ZIC4 FSTL1 RP5-1052I5.2 PWWP3B OXGR1 HRCT1 BCL2L2 TMEM35A BDH2 LGALS3 PDGFD SCARA5 NTN1 MXRA8 RERG PLPP3
CLEC3B CYP4X1 CAP2 EDNRA RAB23 SNCG NPTN ECRG4 CFL2 DSTN SGCD ADGRL3 RNF180 HSPB3 ACKR3 PODN OLFML1 CHRDL1 IGSF10 RCAN1 SCN4B ST8SIA6 GARNL3 TCEAL1 HSPB8
APCDD1 PTGS2 HEY2 OLFML3 FXYD1 DCN LAPTM4A CCN5 GAS1 CPQ OMD FAXDC2 HERC2P9 SLIT3 CSGALNACT1 TPSAB1 PLAC9 EN1 NDN FERMT2 SH3BGR FBLN2 GUCY1A1 PLP1 CNN1
MYOC GASK1A DNAJB5 TSPAN7 DAB1 ADCY5 RASL12 MRAS TPSB2 PHLDB2 BAG2 HOXC10 PARM1 ADGRA2 PDZRN3 PLCB4 FCER1A MGP PCOLCE2 NPAS4 OSBPL1A TCEAL4 HSPB7 SNCAIP TIMP4
RPL9P31 XG GDF3 HSPB2-C11orf52 NUDT4 HOXA10-HOXA9 PCDHB4 PALM ASPN RP11-169D4.3 ZCCHC24 VIT PLAAT3 ZSCAN4 SVEP1 COL6A1 LRIG3 TENT5B JPH2 KANK2 JAM2 ARL2 CD300LG TNMD CXCL12
NDUFS4 MYH11 ACTG2 STXBP6 NTRK3 KLF11 RERGL MITF HOXC6 GAS6 GSC TPM2 MMP28 ITGB4 MPP7 STK38L OSR1 CSRP1 C1R RUNX1T1 DNAJC5G CYYR1 PROS1 PCDHB7 PLPPR4
